Organism: Homo sapiens
Source: Enrichr library NCI-60 Cancer Cell Lines
Set type: genes highly expressed in a cancer cell line relative to other lines
Resource: http://biogps.org/downloads/

Genes (351):
SV2A, LOC100288671, EIF4EBP2, CIB2, SCHIP1, PPM1E, MAPK8IP2, VPS72, SURF1, GCK, MYL6B, TRIM24, BRF1, INTS1, DLK1, SALL2, SEZ6L, APBA2, B4GALT3, DNAJC6, PNMA8A, LRPPRC, TCAF1, ZFYVE9, ZNF473,
AREL1, ZCCHC14, CEP68, RSBN1, RUNDC3A, TLX2, NARF, MDK, DHX57, TWIST1, ASCL1, HMX1, USP21, ENO2, AGBL5, RALGDS, SYT1, TRO, RASL11B, ATRX, NFYA, SCN3B, KCNK10, GCH1, ITPR1,
DRD2, CENPF, SMAD9, DPYSL4, POGK, ZC4H2, NKAIN1, WASF1, RBM8A, MAPK7, DGCR5, CBLN1, CHGA, KDM5B, ZNF334, PODXL2, KIF1B, LYN, CACNG4, TNKS, CBFA2T2, ISL1, MLLT11, C14orf132, ADCYAP1R1,
SLC6A2, EML4, SCAMP5, CACNA1G, NRCAM, BSN, NAIP, UNC5B, UBE2D4, SCG3, CHRNE, AKT3, ACVR2B, GNG4, DCAF7, KCNQ2, MEIS1, RIT2, CXXC4, POU4F2, ATP1A3, KDM1A, KDM3B, OPA1, PTH2R,
FXYD6, NASP, GDAP1, LEPROTL1, WASF3, CDK5, WDCP, DNMT3A, PJA1, MKS1, GTF2F1, RTN2, ELAVL4, TMEM35A, NMNAT2, ITGB1BP1, RBP1, RALGPS1, KCNH2, GATA2, LYPLA2, AP3B2, GNAS, ISG20L2, KIF26B,
HAND2-AS1, WDR48, CRABP1, ADAM22, PBX3, SNAP91, YPEL1, DCX, MIOS, SUPT16H, WRAP73, EFNB3, TRIL, BTBD2, EFS, RBFOX2, CBX1, DOC2A, GDAP1L1, ADGRL2, COLEC11, CUX2, KLHL22, LSM4, MARK1,
LRRTM2, CAMSAP1, RGS5, TSC2, MMD, GPRASP1, GNAZ, DIO3, USP11, PROX1, KLHDC3, GABRB3, KNOP1, TMEFF1, VASH1, ATP6V1G2, BEGAIN, GAB2, FARSA, NFIB, FZD9, GNB2, HAND1, AQP2, MTA1,
TMSB15A, HAND2, PLCG1, ZNF862, GON4L, ZNF3, NCAM1, LIMD2, KCTD2, FUT9, ZNF219, CHRM3, HPCAL4, PGAP4, GTF3C2, ISOC1, BRD3, FEV, CDK5R1, FANCF, RHEB, FAM131A, SEZ6L2, TEX15, NEFH,
TUBGCP4, CTNNA2, PPM1G, RNF44, DTX3, TRMT112, UBE2N, ZBTB5, EMILIN1, MSH6, ZKSCAN7, RPL22, FTSJ3, KIF5C, TCF4, RUFY3, FLJ22184, PLPPR3, DEAF1, LMO1, FBLN1, CELF3, UBE2M, PHC1, C1orf21,
FAM149B1, ADGRB2, FEZ1, PATZ1, CNTN1, TSPYL5, NRXN2, DDC, IPO9, TMOD1, SNAP25, RGS4, NDUFS2, RTN1, RIMBP2, PHYHIP, RBMS3, TWNK, SMARCD1, CEP170, OGDHL, GATA3, DOK4, LAMP5, ZNF532,
UNC5C, XRCC5, TENM4, POLR3D, NBEA, STMN2, CRMP1, TCEAL2, DUSP26, PFKM, DNAJC12, HTR1E, MAPK11, KPNB1, CBX2, NPY, FUZ, SOX11, DDX25, CHST8, CHRNA5, RIC3, MBOAT2, RAMP2, TXNIP,
LYPLA2P1, GSTA4, TBX10, PHOX2B, CAMKV, PCBP3, GFOD3P, TAGLN3, CNTFR, PLXNA2, TRIM27, PDCL, MAPK8, SLIT3, DNM1, ABCA3, SETDB1, SEPTIN6, NELL1, DHPS, POPDC2, OTOR, RUNX1T1, VAV2, DCHS1,
PNMA2, FSD1, GRIK5, POGZ, TFAP2B, NT5DC2, NSG2, DEPDC5, RFPL1S, SLIT1, DGUOK, PSME4, SYP, ASPHD1, MEIS2, SAP30, SIX3, SSR2, PRR3, KCTD17, HNRNPA0, SMARCC1, REC8, NEFM, SMARCA4,
MTMR4, ZNF423, INA, PCGF2, DBH, SV2C, ZNF175, PDAP1, TMEM59L, NEUROG2, PFDN2, ACTL6B, ICA1, CELSR3, GNB1, TIPRL, BCL2, EYA1, UBE2G2, ARAP3, ACTR3B, FKBP1B, PARD6A, SLC8A2, PHOX2A,
EIF2AK1

Gene set: SHSYSY+RA
